fructose 6-phosphate metabolic process
Homo sapiens, Gene Ontology annotations

The chemical reactions and pathways involving fructose 6-phosphate, also known as F6P. The D-enantiomer is an important intermediate in glycolysis, gluconeogenesis, and fructose metabolism.

Identifier: GO:0006002
Synonyms: fructose 6-phosphate metabolism
Parent terms: is a organophosphate metabolic process; is a carbohydrate derivative metabolic process
Child terms with annotated genes: mannose to fructose-6-phosphate catabolic process (1)
Aspect: biological process
Evidence codes: IBA biological aspect of ancestor; IDA direct assay; IEA electronic annotation; IMP mutant phenotype; ISS sequence or structural similarity; TAS traceable author statement

Genes annotated directly (11):
- FBP1 (fructose-bisphosphatase 1): involved in, IDA PMID:16442285; IDA PMID:8387495; IEA
- GFPT1 (glutamine--fructose-6-phosphate transaminase 1): involved in, IDA PMID:35229715; TAS PMID:8144040; IBA; IEA
- GFPT2 (glutamine--fructose-6-phosphate transaminase 2): involved in, TAS PMID:10198162; IDA PMID:35229715; IBA; IEA
- GPI (glucose-6-phosphate isomerase): involved in, IEA
- HK1 (hexokinase 1): involved in, ISS
- HK2 (hexokinase 2): involved in, ISS
- HK3 (hexokinase 3): involved in, ISS
- PFKL (phosphofructokinase, liver type): involved in, IMP PMID:6227635; IDA PMID:6444532; IDA PMID:6444721; IEA; 1 more
- PFKM (phosphofructokinase, muscle): involved in, IMP PMID:6444532; IDA PMID:6444721; IEA; IBA
- PFKP (phosphofructokinase, platelet): involved in, IEA; IBA
- TALDO1 (transaldolase 1): involved in, IEA

Further genes annotated to more specific terms (1):
MPI
